Phenotype: abnormal innate immunity
Species: Mus musculus
Database: Mouse Genome Informatics, Mammalian Phenotype annotations of single-gene genotypes
Description: anomaly in the function of the early phase of the response to infection; normally, it is present at all times, does not increase with exposure to specific pathogens, and does not discriminate between pathogens
Identifier: MP:0002419
Synonyms: innate immunity dysfunction; natural immunity abnormalities
Parent terms: is a abnormal immune system physiology
Child terms with annotated genes: abnormal macrophage physiology (440); abnormal neutrophil physiology (161); abnormal complement pathway (24); abnormal acute phase protein level (24); abnormal NK cell physiology (110)
Further genes annotated only to more specific terms: 624

Genes whose perturbation gives this phenotype (33):
- Bcl3 (B cell leukemia/lymphoma 3): Bcl3<tm1Rsch>/Bcl3<tm1Rsch> PMID:16148099
- Hcfc2 (host cell factor C2): Hcfc2<fkls>/Hcfc2<fkls>
- Otud6a (OTU domain containing 6A): Otud6a<em1Smoc>/Otud6a<em1Smoc> PMID:37632103
- Tnfrsf10b (tumor necrosis factor receptor superfamily, member 10b): Tnfrsf10b<tm1Wnt>/Tnfrsf10b<tm1Wnt> PMID:15589175
- Atg9a (autophagy related 9A): Atg9a<tm1Aki>/Atg9a<tm1Aki> PMID:19926846
- Lbp (lipopolysaccharide binding protein): Lbp<tm1Buru>/Lbp<tm1Buru> PMID:16493079
- Il10 (interleukin 10): Il10<tm1.1Roer>/Il10<tm1.1Roer> PMID:15534372
- spcy: spcy/spcy
- H2-M3 (histocompatibility 2, M region locus 3): H2-M3<tm1Crw>/H2-M3<tm1Crw> PMID:16476767
- Srcr: Srcr/Srcr<+> PMID:12724523
- Gkn2 (gastrokine 2): Gkn2<tm1.1(KOMP)Vlcg>/Gkn2<tm1.1(KOMP)Vlcg> PMID:26974160
- Dusp1 (dual specificity phosphatase 1): Dusp1<tm1Lex>/Dusp1<tm1Lex> PMID:16424221
- Tlr2 (toll-like receptor 2): Tlr2<tm1Kir>/Tlr2<tm1Kir> PMID:11751980
- Rtl9 (retrotransposon Gag like 9): Rtl9<em2Tmki>/Rtl9<em2Tmki> PMID:37834332
- Sting1 (stimulator of interferon response cGAMP interactor 1): Sting1<tm1Gnb>/Sting1<tm1Gnb> PMID:18724357
- Fpr2 (formyl peptide receptor 2): Fpr2<tm1.2Jimw>/Fpr2<tm1.2Jimw> PMID:20200280
- Otud1 (OTU domain containing 1): Otud1<em2Gpt>/Otud1<em2Gpt> PMID:32075857
- Mavs (mitochondrial antiviral signaling protein): Mavs<tm1Zjc>/Mavs<tm1Zjc> PMID:16713980; Mavs<tm1Zjc>/Mavs<+> PMID:16713980
- Slfn9 (schlafen 9): Slfn9<em1Liudp>/Slfn9<em1Liudp> PMID:38875319
- Irak3 (interleukin-1 receptor-associated kinase 3): Irak3<tm1Flv>/Irak3<tm1Flv> PMID:12150927
- Tlr6 (toll-like receptor 6): Tlr6<int>/Tlr6<int> PMID:16832055
- Fpr1 (formyl peptide receptor 1): Fpr1<tm1Gao>/Fpr1<tm1Gao> PMID:9989980
- Myd88 (myeloid differentiation primary response gene 88): Myd88<tm1Aki>/Myd88<tm1Aki> PMID:19079579; Myd88<lkd>/Myd88<lkd> PMID:16832055
- Mcoln2 (mucolipin 2): Mcoln2<tm1e.1(KOMP)Wtsi>/Mcoln2<tm1e.1(KOMP)Wtsi> PMID:26432893
- Tff2 (trefoil factor 2 (spasmolytic protein 1)): Tff2<tm1Blin>/Tff2<tm1Blin> PMID:16121031
- Ddx46 (DEAD box helicase 46): Ddx46<em1Caox>/Ddx46<+> PMID:28846086
- Rnaseh2a (ribonuclease H2, large subunit): Rnaseh2a<tm1Crh>/Rnaseh2a<tm1Crh> PMID:26880576
- Trim41 (tripartite motif-containing 41): Trim41<tm1Caox>/Trim41<tm1Caox> PMID:33640899
- Zcchc3 (zinc finger, CCHC domain containing 3): Zcchc3<em1Hbsh>/Zcchc3<em1Hbsh> PMID:30135424
- Proc (protein C): Proc<tm1Fjc>/Proc<tm1Fjc> PMID:9788960
- Rnf144a (ring finger protein 144A): Rnf144a<em1Smoc>/Rnf144a<em1Smoc> PMID:37955227
- Card9 (caspase recruitment domain family, member 9): Card9<tm1Xlin>/Card9<tm1Xlin> PMID:17187069
- Cebpb (CCAAT/enhancer binding protein beta): Cebpb<tm1Vpo>/Cebpb<tm1Vpo> PMID:7744000
